Organism: Homo sapiens
Source: Enrichr library Jensen DISEASES
Set type: genes associated with a disease
Resource: http://diseases.jensenlab.org/

Genes (18):
- ANTXR1 (ANTXR cell adhesion molecule 1)
- BMP1 (bone morphogenetic protein 1)
- C9J8U1
- ELOVL2 (ELOVL fatty acid elongase 2)
- FRAS1 (Fraser extracellular matrix complex subunit 1)
- FREM2 (FRAS1 related extracellular matrix 2)
- GAGE12G (G antigen 12G)
- GNAS-AS1 (GNAS antisense RNA 1)
- GRB10 (growth factor receptor bound protein 10)
- IGFBPL1 (insulin like growth factor binding protein like 1)
- KCNQ1OT1 (KCNQ1 opposite strand/antisense transcript 1)
- NUGGC (nuclear GTPase, germinal center associated)
- PTER (phosphotriesterase related)
- PTPN5 (protein tyrosine phosphatase non-receptor type 5)
- RAB23 (RAB23, member RAS oncogene family)
- SPECC1L (sperm antigen with calponin homology and coiled-coil domains 1 like)
- SPMIP8 (sperm microtubule inner protein 8)
- TWIST2 (twist family bHLH transcription factor 2)

Set: Umbilical hernia
